Organism: Homo sapiens
Source: Gene Ontology annotations
Aspect: cellular component
Evidence codes: IBA biological aspect of ancestor; IDA direct assay; NAS non-traceable author statement

Genes annotated directly (8):
- CHCHD3 (coiled-coil-helix-coiled-coil-helix domain containing 3): located in, NAS PMID:25997101
- IMMT (inner membrane mitochondrial protein): located in, NAS PMID:25997101
- CHCHD6 (coiled-coil-helix-coiled-coil-helix domain containing 6): located in, NAS PMID:25997101
- APOO (apolipoprotein O): located in, NAS PMID:25997101
- MICOS13 (mitochondrial contact site and cristae organizing system subunit 13): is active in, IBA | located in, IDA PMID:25997101; NAS PMID:25997101
- MICU1 (mitochondrial calcium uptake 1): located in, IDA PMID:31427612
- MICOS10 (mitochondrial contact site and cristae organizing system subunit 10): located in, NAS PMID:25997101
- APOOL (apolipoprotein O like): located in, NAS PMID:25997101

Complexes and other annotated entities (1):
- MICOS mitochondrial contact site and cristae organizing system complex: located in, NAS PMID:25997101

GO term: mitochondrial crista junction
A tubular structure of relatively uniform size that connects a mitochondrial crista to the mitochondrial inner boundary membrane.
Identifier: GO:0044284
Synonyms: crista junction; cristae junction
Parent terms: is a organelle membrane contact site; part of mitochondrial inner membrane
